GO term: pseudohyphal growth
Species: Nakaseomyces glabratus CBS 138
Database: Gene Ontology annotations
Description: The process in which cells grow as a chain of physically attached, elongated cells in response to an environmental stimulus or stimuli.
Identifier: GO:0007124
Parent terms: is a cell growth; is a growth of unicellular organism as a thread of attached cells
Aspect: biological process
Evidence codes: IMP mutant phenotype

Genes annotated directly (2):
- STE11 (mitogen-activated protein kinase kinase kinase STE11): acts upstream of or within, IMP PMID:16110782
- STE12: acts upstream of or within, IMP PMID:14622417
